# periventricular stratum of m1B

Organism: Mus musculus
Source: Enrichr library Allen Brain Atlas
Set type: genes expressed above or below the brain average in a brain structure
Resource: http://www.brain-map.org/

Up-regulated or higher (301):
Trmt112, Pde3a, Grem2, Eogt, Tmem39a, Nsmaf, Rragb, Sav1, Lonp2, Nrbp1, Arhgap12, Hcrtr1, Setx, Hexd, Dmp1, Vps33b, Fign, Mcrip1, Mark4, Gatad1, Pawr, Slc35e3, Bicd1, Cdr2l, Zcchc17,
Rit2, Mon1b, Atf5, Aasdhppt, Pacrg, Vapb, Aicda, Sdf2, Foxf2, Itfg1, Lgmn, Pfkfb1, TUBA3E, Lgals1, Slc39a13, Mxd1, Bcat1, Ppargc1b, Prkn, Sh2d7, Idua, Ascl1, Lgals3bp, Wnk1, Ccne1,
Ghsr, C17ORF80, Trp53, Akr1b1, Ropn1l, Cd99l2, Rhbdd2, Snapc1, Lhx4, Ap2m1, Itsn2, Cyp51, Tph2, Apoo, Wwp2, Foxa1, Fam8a1, Rbpj, Cdh22, Ppt2, Helt, Susd2, Pak1ip1, Padi4, Slc13a2,
Ecel1, Spint2, Nap1l3, Tmem126a, Use1, Clcn5, Scgb3a2, ZNF454, Erp44, Poc1b, Sema6c, Castor2, Col4a2, Ppp1r3d, Cthrc1, Rab11a, Cd36, Pgrmc2, KIAA1024L, Cryba2, Pptc7, Recql5, Xrcc3, Pcdh11x, Chdh,
Slc10a4, Elovl6, Cpsf1, Cartpt, Kcnk9, Hspa4l, Fam120b, Mcam, Gfra1, Cdhr4, Lamtor3, Ntn3, Ucn, Chodl, Myom3, Ptchd1, Galc, Colgalt1, Pdcd2, En1, Ppip5k2, Tspan12, Slc35f3, Zfp652, Slc18a3,
Gyg1, C11ORF94, Nsun3, Lrrc43, Dync2h1, Oat, Cert1, Gpx5, Postn, Insig1, Vat1, Corin, ZNF665, Atp8a2, Sell, Edil3, Ncaph2, Pip4p1, Cox4i1, NAT6, Amtn, Popdc1, Ltbp3, Dnttip1, Supv3l1,
Acp6, Tspan6, Iah1, Kif3a, Fam3c, Mrps2, Klf11, Gns, Antkmt, Ankrd55, Vps18, Fau, Scrib, Osbpl9, Stard10, Snrpd2, Acly, Slc6a4, Rps17, Socs3, Tns1, Arhgdig, Epas1, Tardbp, Slc17a8,
Hdac3, Sema3d, Atg5, Ap3m1, Urm1, Snx6, Lsr, Ttc39b, Tmx3, Ugdh, Ppl, Ascc1, Orai1, Ttc39a, Htr1a, Zfp2, Acrbp, Ret, Mrpl35, Asl, Nxph4, Ankrd6, Fam184a, Adam2, Ankrd24,
Zbtb2, Tle2, Bnipl, Psme1, Kdm4c, Rcan3, Phb1, Sync, Icmt, Bap1, Rfx7, Ubap2, Cacybp, Chpf2, Trappc4, Gch1, Baz2b, Vwa5b2, Jkamp, Zmat3, Lancl3, Asnsd1, Hspe1, Tm4sf20, Cubn,
Mrpl54, Sirt4, Esrrb, Ddx39a, Hspb8, Adamts10, Etfb, Trappc5, Pdcd6ip, Dennd1b, Rb1cc1, Pcdhac1, C1ql2, Gem, Patl2, Pak3, Slc18a2, Aspscr1, Zbtb7b, Glb1, Ppp1r16a, Pdcl3, Ankmy2, Stx3, Clasp1,
Nenf, Dgkq, Nek9, Rbm4, Limk2, Slc5a7, C1ORF189, Foxj1, Cd72, Nova1, Pmepa1, Spin4, Fam193a, Pdcd6, Xbp1, Cdhr2, Rpap1, Iqcj, Ppp1r3f, Pcbp4, Map4k2, Crat, Carmil3, Atg9b, Rest,
Lrrc24, Txn1, Ift88, Zfp521, Gmps, Apeh, Rassf8, Tmem192, Hdac6, Prox2, Yars2, Sfn, Bbs4, Kcnj14, Xcr1, Rimklb, Pmvk, Ccdc78, Pprc1, Tubgcp3, Dap3, Th, Ddc, Psmb1, Map2k3,
Ss18

Down-regulated or lower (300):
C1ORF162, Miox, Gbp4, Usp1, Slc4a11, Csrp2, Heyl, Larp7, Il17rd, Tssk4, Mark2, Ube2b, Cdc23, Htr7, Rbpjl, Calml4, Irak4, Bcdin3d, Duoxa2, Xdh, C16ORF78, Grk1, Cln6, Brs3, Polr2g,
Itk, Izumo1, Tmem37, Lrrc66, Cuzd1, Fitm1, Mtx1, C19ORF18, CYP4A22, Uqcrq, Taar2, Gxylt1, Sdr42e1, OR1S1, Smo, Lcn12, Tnfsf15, Hoxd4, Klhl28, Tnfrsf1a, Rlbp1, Prdx4, Sack1e, Adamts13, ZNF14,
Prkd3, Pi15, Fbxo17, Trpm8, Polr1f, Tesk2, Osmr, Itgam, Acot9, Tmem150b, Etv1, Dzip1l, Cdkl3, Ern1, Tubal3, Acbd7, Mocs3, ZNF567, Snx7, Pkd1l3, Il20, Tbr1, Hycc1, C10ORF107, B4galt2,
Smyd1, Napepld, Adgrg7, Rptn, Stag1, Smpx, Zfp322a, Bhmt, C8g, Tuft1, Vegfc, Fgf17, Ggt6, Lox, C14ORF79, Tert, Lamc3, Clip1, Oplah, Stard8, Kcnk5, Pwwp2b, Faf1, Foxr1, Esco2,
LOC100129520, Mpzl2, Cyp1b1, Mfap4, Acot1, Larp4b, Ggh, Rpusd4, Ly86, Sf3b3, Commd1, Slc15a2, Gcat, Gata4, Mtmr2, Zfpl1, Nhej1, Cib3, Orc1, Fbxo6, Cpxm2, Nlrp3, Klf10, Amdhd2, Tgm1,
Pcdhb15, Ftsj1, Nckap1l, Sult1b1, Lpin3, Mmrn1, Gpatch8, Cstf2t, Hsf5, Rasl12, Zcchc3, Serpina10, Hpse, Acer1, Gpr15, Fbxo48, CXORF57, Crygc, S100a5, Cd209b, Atxn1, Syngr4, Rpp40, Ccdc122, Cox7a1,
Atad5, Zbtb8b, Or52j3, Or56a4, Hdac9, Lcp2, Isx, Acer3, Mid1, Sash1, Vwde, Taf5l, Wdr41, SLFN12L, Arid3a, Kctd21, Fam20a, Prx, Hal, Fam162b, Krt39, C6ORF201, Errfi1, Ttc9b, C5ORF47,
Krt80, Rnase10, Ido2, Gapdhs, Hyal4, Tmem247, Nrn1l, Zfp422, C8ORF74, C17ORF97, Trp53rkb, Uba7, Glrx2, Emcn, Sult2b1, Ube2w, Dpep1, Umod, Celf5, Acss1, Plag1, Plpp4, Fcamr, Ecm2, Qrfp,
CHST6, MMP23B, Adra2a, Lcmt2, Tex12, Cpxcr1, Slco4c1, Ptgr1, Krt34, Fam151b, Spata19, CYP3A7, Krt76, C3, Rtel1, Sec14l3, Pbx1, Gli2, Cmtm7, Cldn8, Hoxb9, Il24, Cfap70, Asb9, Acss3,
Thbs1, Samd8, Slc25a45, Cldn22, Rbmx2, Llph, Gk, Mettl22, Pigh, Sycp1, Rnf133, Itpripl1, Faim, C2ORF81, Mrpl33, C9ORF152, Slc25a30, Slc44a1, C3ORF30, Fbp1, Sptlc3, Lcn8, Podn, Ace2, Tnfsf4,
Cd28, Prokr2, Bsnd, Coro1a, Tlr6, Erp27, Tac1, Itga5, Svopl, Wdr62, Nmt2, Gpr22, Cabp2, Ciao3, Atf7ip2, Xrcc2, Atp6v0d2, Fcmr, Xkr7, Rbm28, Or4d5, A3galt2, Or13j1, Atp23, Ccdc182,
Sox30, Vnn1, Rapgef3, Or51a7, Sytl4, Kcnk6, H2az2, Sh2d4a, Hfe, Ifnb1, Ccdc12, Sp6, Kif17, Nans, Pou4f2, Kif3b, Oc90, Pard3b, Nppc, Clec4n, Mmp2, Cd7, C1ORF194, C1qtnf2, Nasp
